Organism: Dictyostelium discoideum
Source: Gene Ontology annotations
Aspect: molecular function
Evidence codes: IBA biological aspect of ancestor; IDA direct assay; IEA electronic annotation; ISS sequence or structural similarity

Genes annotated directly (7):
- ctbsA (glycoside hydrolase family 18 protein): enables, IEA
- MYH (A/G-specific adenine DNA glycosylase): enables, IEA
- DDB_G0271546 (hypothetical protein): enables, IBA
- cln5 (hypothetical protein): enables, IDA PMID:29128403; IBA
- DDB_G0279757 (hypothetical protein): enables, IBA
- DDB_G0293236 (hypothetical protein): enables, IBA
- iunH (N-D-ribosylpurine ribohydrolase): enables, ISS

Further genes annotated to more specific terms (111):
alyL, DDB_G0282589, naglu, DDB_G0278563, DDB_G0288723, athl1, DDB_G0279941, adprh, DDB_G0292446, rcdBB, staB, tirA, gluA, magA, DDB_G0284295, ecmL, nagD, glgB, DDB_G0293762, gaa, DDB_G0274291, DDB_G0276661, DDB_G0279995, nagC, manD,
DDB_G0283077, alyA, DDB_G0277051, uglB, DDB_G0291478, nagB, DDB_G0279145, alyC, DDB_G0284395, DDB_G0283429, DDB_G0268446, manB, DDB_G0278071, DDB_G0292968, manF, nagE, DDB_G0276439, staA, parG, DDB_G0276215, ecmG, DDB_G0288289, DDB_G0286321, agl, modA,
DDB_G0280263, glb2, apnB, DDB_G0284393, DDB_G0286061, DDB_G0275917, uglA, nagA, DDB_G0276205, alfA, DDB_G0270074, DDB_G0277355, DDB_G0284239, DDB_G0270190, manC, DDB_G0293566, DDB_G0280145, DDB_G0293492, celA, cf50-2, DDB_G0274181, alyD-1, DDB_G0278171, DDB_G0283473, DDB_G0268754,
alyB, DDB_G0286649, cf45-1, ecmD, DDB_G0284391, DDB_G0291137, DDB_G0281077, DDB_G0281313, DDB_G0280277, DDB_G0292918, DDB_G0291083, DDB_G0292848, DDB_G0277045, DDB_G0289953, alyD-2, manA, manG, DDB_G0286277, DDB_G0268090, manE, ogg1, DDB_G0268520, DDB_G0291524, DDB_G0281309, DDB_G0281079,
DDB_G0271314, DDB_G0287321, amyA, ecmC, DDB_G0286025, melA, cf50-1, DDB_G0274831, DDB_G0292054, glb1, DDB_G0291872

GO term: hydrolase activity, acting on glycosyl bonds
Catalysis of the hydrolysis of any glycosyl bond.
Identifier: GO:0016798
Synonyms: glycosidase activity
Parent terms: is a hydrolase activity
Child terms with annotated genes: hydrolase activity, hydrolyzing O-glycosyl compounds (97); hydrolase activity, hydrolyzing N-glycosyl compounds (16)
